NUDT9
Homo sapiens, miEAA, miRTarBase mature

microRNAs (8):
hsa-miR-1224-3p, hsa-miR-1260a, hsa-miR-1260b, hsa-miR-323b-3p, hsa-miR-532-3p, hsa-miR-615-3p, hsa-miR-6749-3p, hsa-miR-6865-3p
